decreased sleep duration
Mus musculus, Mouse Genome Informatics, Mammalian Phenotype annotations of single-gene genotypes

reduction the amount of time spent asleep in a defined period of time

Identifier: MP:0014639
Synonyms: reduced sleep duration
Parent terms: is a abnormal sleep duration

Genes whose perturbation gives this phenotype (10):
- Tmub1 (transmembrane and ubiquitin-like domain containing 1): Tmub1<tm1Lex>/Tmub1<tm1Lex> PMID:20582322
- Clock (clock circadian regulator): Clock<m1Jt>/Clock<+> PMID:11050136; Clock<m1Jt>/Clock<m1Jt> PMID:11050136; Clock<m1Jt>/Clock<m1Jt> PMID:11388430
- Fos (Fos proto-oncogene, AP-1 transcription factor subunit): Fos<tm1Pa>/Fos<tm1Pa> PMID:11039731
- Cacna1b (calcium channel, voltage-dependent, N type, alpha 1B subunit): Cacna1b<tm1Ksw>/Cacna1b<tm1Ksw> PMID:12890773
- Vamp2 (vesicle-associated membrane protein 2): Vamp2<rlss>/Vamp2<rlss> PMID:27534441
- Cacna1g (calcium channel, voltage-dependent, T type, alpha 1G subunit): Cacna1g<tm1.1Stl>/Cacna1g<tm1.1Stl> PMID:15677322
- Npas2 (neuronal PAS domain protein 2): Npas2<tm1Slm>/Npas2<tm1Slm> PMID:16636276
- Slpl: Slpl/Slpl<+> PMID:19360106; Slpl/? PMID:19360106
- Upf3b (UPF3 regulator of nonsense transcripts homolog B (yeast)): Upf3b<Gt(IST14619B5)Tigm>/Y PMID:28948974; Upf3b<Gt(IST14619B5)Tigm>/Upf3b<Gt(IST14619B5)Tigm> PMID:28948974
- Frrs1l (ferric-chelate reductase 1 like): Frrs1l<tm1b(EUCOMM)Hmgu>/Frrs1l<tm1b(EUCOMM)Hmgu> PMID:30692144
